Organism: Drosophila melanogaster
Source: Gene Ontology annotations
Aspect: cellular component
Evidence codes: IBA biological aspect of ancestor; IEA electronic annotation; ISS sequence or structural similarity; NAS non-traceable author statement

Genes annotated directly (8):
- CCT1 (Chaperonin containing TCP1 subunit 1): part of, NAS PMID:20122915; IBA
- CCT8 (Chaperonin containing TCP1 subunit 8): part of, NAS PMID:20122915; IBA
- CCT2 (Chaperonin containing TCP1 subunit 2): part of, NAS PMID:20122915; IEA; IBA
- CCT6 (Chaperonin containing TCP1 subunit 6): part of, NAS PMID:20122915; IBA
- CCT5 (Chaperonin containing TCP1 subunit 5): part of, NAS PMID:20122915; IBA
- CCT3 (Chaperonin containing TCP1 subunit 3): part of, NAS PMID:20122915; IBA; IEA; ISS PMID:8666276
- CCT7 (Chaperonin containing TCP1 subunit 7): part of, NAS PMID:20122915; IBA; IEA
- CCT4 (Chaperonin containing TCP1 subunit 4): part of, NAS PMID:20122915; IBA

GO term: chaperonin-containing T-complex
A multisubunit ring-shaped complex that mediates protein folding in the cytosol without a cofactor.
Identifier: GO:0005832
Synonyms: CCT particle; TriC
Parent terms: is a protein folding chaperone complex; part of cytosol
